Compound: SB 202190
Species: Homo sapiens
Database: DSigDB
Evidence: Therapeutic Target Database

Inhibitor (18):
MAPK8 MAPK11 LCK SGK1 GSK3B MAPK1 AKT2 CDK8 AKT1 MAPK14 MAPK12 PRKCA ALOX5 ROCK1 AKT3 RPS6KB1 PTGS2 CHEK1
